Transcription factor: ZNF317 (zinc finger protein 317)
Species: Homo sapiens
Database: ChEA3 tissue library, ovary
Content: genes co-expressed with the factor in samples of this tissue

Co-expressed genes (300):
KBTBD4, ZNF625-ZNF20, RRAGB, GNRHR2P1, ANKRD40, SNW1, SF3B2, MAPK1IP1L, OSER1, LMAN2L, EDN1, SPCS2P4, ATP5PF, CNOT9, DCP1A, BAG5, LSM12, CTD-3138B18.4, NDUFC2-KCTD14, ZBTB43, DDX24, CNOT4, RPL3P2, MFAP1, USP2,
SGPL1, QRSL1P3, PACC1, NUDT19, PCGF1, C6orf62, KLF10, UBC, SLC35F2, NBDY, SERTAD3, MPZL3, RP1-140J1.4, LRIF1, PSEN1, RBM7, MAPRE1, TMBIM6, THAP1, VTA1, RAB3D, RPL7P10, CLP1, CENPIP1, UBE2V1,
SLC25A5P7, CREB3, RBM22, SET, AAR2, ABITRAM, C10orf95, RP11-611L7.2, OR2V1, DPH2, PAFAH1B2, MED27, RIBC2, TMEM222, MYOCD, KIF4B, ZC3HC1, NKX3-1, WASHC3, MUL1, LAMTOR2, DNAJC11, NUDCD3, RPL7P19, PTN,
NSMCE1, RTF2, SBDSP1, YIPF3, YTHDF2, JMJD6, RBM4, UBE2N, RTRAF, ALAS1, RP11-403B2.10, ZNF410, ZC4H2, NT5DC3, NOP56P3, CCDC43, CIAPIN1, DEDD, HNRNPH2, EXD2, PARD6B, ILF2, GORASP1, MNAT1, BEX4,
GNL2, KRT17P3, H3-3B, INTS9, SLC6A3, PDCL3, IQCK, RP11-193H5.8, TMEM216, TMX2, RNF39, RP11-201K10.3, LMX1A, SRPRA, ZNF287, ZNF331, WDR20, IFITM1, RBMXP4, RP11-396M11.1, SUMO1, RWDD2B, ACTG1P20, SRSF6, FDPSP8,
JRKL, NOP16, CTTN, RP11-453E17.3, PMAIP1, CD8B2, BEX3, AIRIM, STT3A, VN2R3P, GAPDHP75, RP5-1132H15.2, PSMC4, AC002398.9, RBM18, FASTKD5, H3P6, IFITM2, PIP4K2C, NGDN, CASP2, EIF1B, EIF2S1, ZNF140, RALGPS1,
TPI1, TCTN3, DAXX, RABGEF1, TOB1, CCN3, HARBI1, CCDC126, RP11-561O4.1, EIF3I, TRAM1L1, BCDIN3D, NOP58, VWA5A, S1PR2, PSMD8, PFDN1, FSCB, VN1R1, MORC2, FAM76A, SLC25A5P3, CGRRF1, UBXN1, LYSET,
MRPL48P1, SKP1, COA3, STAMBP, MRPL49, RND3, MTPAP, NDUFA3, HCST, ECH1, MPV17, PRPF38A, FOXR2, ALKBH1, TATDN2P1, RFT1, PDRG1, NONO, RPL17P50, RAMACL, ELAC1, B3GALT1, RP11-500M8.7, CTSV, TRMO,
HSPD1P11, CDC23, PLAUR, HSPE1-MOB4, NT5DC1, EZR, ZNF468, DPAGT1, PHACTR1, DUSP14, MRPL18, BCL10, COQ10B, RP11-767N6.2, CTD-2583A14.9, POLR2C, FICD, MIDEAS, RTCB, DDX5, PAK1, HSP90AB1, TIMCC, TMEM43, COX7A2L,
LILRA1, ACP1, RP11-497H16.5, TMEM169, RP11-544M22.13, TMEM139, EFNA5, RP11-96L14.7, RAD23A, LSM6, TOMM5, RP11-578O24.2, SMYD5, RAE1, UQCC1, APOOL, ERAL1, FSAF1, LSM1, RP1-140K8.2, PUM3, HMGB1P27, TTC17, NHEJ1, CEP41,
TSPYL1, HLA-DRB2, GJD4, ENO1P3, ZSCAN12P1, DNAH10OS, PELO, ZNF783, MANBAL, CCDC51, NXF1, SUGT1P2, AAAS, RP11-635O16.1, NOC2LP2, RALGPS2, LGALS17A, ZNF174, ZNF669, DCUN1D3, SLC25A17, ZNF711, MNS1, WTAP, CNOT7P2,
AC009274.6, MARS2, ZNF204P, ZSCAN16, DNAJB1, RPL23AP93, EIF1, AC013410.1, DSTNP4, ZNF676, BLOC1S3, ATOH7, CTNNA1, GOSR2, BROX, SPCS2, OR10AB1P, TCEAL1, AC112198.1, RPL17-C18orf32, IGBP1P3, RAC1P6, UTY, RPL29P12, DAD1
